GO term: sodium channel activity
Species: Xenopus tropicalis
Database: Gene Ontology annotations
Description: Enables the energy-independent facilitated diffusion of a sodium ion through a transmembrane aqueous pore or channel.
Identifier: GO:0005272
Parent terms: is a monoatomic cation channel activity; is a sodium ion transmembrane transporter activity
Child terms with annotated genes: voltage-gated sodium channel activity (15); ligand-gated sodium channel activity (19)
Aspect: molecular function
Evidence codes: IBA biological aspect of ancestor; IEA electronic annotation

Genes annotated directly (1):
- pkd2l1 (polycystic kidney disease 2-like 1): enables, IBA

Genes annotated directly: enables, IEA (13):
asic1, asic2, asic4, asic5, LOC100497753, LOC101731449, LOC116408890, LOC116411522, scnn1a, scnn1b, scnn1d, scnn1g, scnn1gl

Further genes annotated to more specific terms (21):
- scn1a (sodium channel, voltage gated, type I alpha subunit)
- scn3a (sodium channel, voltage gated, type III alpha subunit)
- scn5a (sodium channel, voltage gated, type V alpha subunit)
- cacna1s (calcium channel, voltage-dependent, L type, alpha 1S subunit)
- grik1 (glutamate receptor, ionotropic, kainate 1)
- grik3 (glutamate receptor, ionotropic, kainate 3)
- scn8a (sodium channel, voltage gated, type VIII alpha subunit)
- cacna1f (calcium channel, voltage-dependent, L type, alpha 1F subunit)
- grik4 (glutamate receptor, ionotropic, kainate 4)
- cacna1a (calcium channel, voltage-dependent, P/Q type, alpha 1A subunit)
- LOC100495031 (two pore calcium channel protein 1)
- tpcn1 (two pore segment channel 1)
- scn2a (sodium channel, voltage gated, type II alpha subunit)
- scn4a (sodium channel, voltage gated, type IV alpha subunit)
- cacna1c (calcium channel, voltage-dependent, L type, alpha 1C subunit)
- tpcn2 (two pore segment channel 2)
- cacna1e (calcium channel, voltage-dependent, R type, alpha 1E subunit)
- grik2 (glutamate receptor, ionotropic, kainate 2)
- pkd2 (polycystin 2, transient receptor potential cation channel)
- grik5 (glutamate receptor, ionotropic, kainate 5)
- cacna1b (calcium voltage-gated channel subunit alpha1 B)
